Curated gene-disease associations, DisGeNET
Organism: Homo sapiens

Generalized Spasms: GCG, OXT
Generalized glycogen storage disease of infants: GAA, TNNT2
Generalized pustular psoriasis: IL36RN, AP1S3
Genetic hyperferritinemia without iron overload: FTL
Genetic recurrent myoglobinuria: COX1, COX3, LPIN1
Genetic transient congenital hypothyroidism: DUOX2
Genital Diseases, Male: AR
Genital Infantilism: CYP19A1
Genital Neoplasms, Female: HP
Genital Vulvovaginal Candidiasis: LTF
Genitopatellar Syndrome: KAT6B
Genitourinary Cancer: TP53, CDKN2A, WNT7A
Genitourinary Neoplasms: TP53, CDKN2A, WNT7A
Geroderma osteodysplastica: GORAB, PYCR1
Gerstmann-Straussler-Scheinker Disease: PRNP
Gestational Trophoblastic Neoplasms: POU5F1
Gestational trophoblastic disease: POU5F1
Ghosal Hematodiaphyseal Dysplasia: TBXAS1
Gianotti-Crosti Syndrome: ITPR3, PSMB9, SLC39A4
Giant Axonal Neuropathy, Autosomal Dominant: DCAF8
Giant Cell Arteritis: PTPN22
Giant Cell Fibroblastoma: PDGFB
Giant Cell Tumor of Bone: H3-3A
Giant Intracranial Aneurysm: NCF1
Giant Platelet Syndrome with Thrombocytopenia: MYH9
Gilbert Disease (disorder): UGT1A1, UGT1A
Gillespie syndrome: ITPR1, PAX6
Gingival Hyperplasia: FGF7, PDGFB
Gingival Hypertrophy: ANTXR2
Gingival Overgrowth: KCNK4
Gitelman Syndrome: SLC12A3, CLCNKB
Glandular Neoplasms: LATS1, AS3MT
Glanzmann Thrombasthenia, Autosomal Dominant: ITGA2B, ITGB3
Glanzmann Thrombasthenia, Type A: ITGA2B, ITGB3
Glaucoma 1, Open Angle, G: WDR36
Glaucoma 3, Primary Congenital, D: LTBP2
Glaucoma of childhood: CYP1B1, MYOC
Glaucoma, Suspect: DDIT3, NR3C1, MMP1
Globoid cell leukodystrophy: GALC
Glomerulocystic Kidney Disease with Hyperuricemia and Isosthenuria: UMOD
